protein localization to heterochromatin
Arabidopsis thaliana, Gene Ontology annotations

Any process in which a protein is transported to, or maintained at, a part of a chromosome that is organized into heterochromatin.

Identifier: GO:0097355
Synonyms: protein localisation to heterochromatin
Parent terms: is a protein localization to chromatin
Aspect: biological process
Evidence codes: IDA direct assay

Genes annotated directly (1):
- REF6 (relative of early flowering 6): involved in, IDA PMID:31048693
